# heme oxidation

Organism: Mus musculus
Source: Gene Ontology annotations
Aspect: biological process
Evidence codes: IBA biological aspect of ancestor; IEA electronic annotation; ISO sequence orthology

The chemical reactions and pathways resulting in the loss of electrons from one or more atoms in heme.

Genes annotated directly (2):
- Hmox1 (heme oxygenase 1): involved in, IEA; IBA; ISO
- Hmox2 (heme oxygenase 2): involved in, IEA; IBA

Identifier: GO:0006788
Synonyms: haem oxidation
Parent terms: is a heme metabolic process; part of porphyrin-containing compound catabolic process
